Organism: Homo sapiens
Source: Enrichr library DisGeNET
Set type: genes associated with a disease
Resource: https://www.disgenet.org

Genes (11):
AGBL1, EDEM2, F11, F12, F5, GRK6, HRG, KLKB1, KNG1, SLC34A1, TSBP1

Gene set: Activated Partial Thromboplastin Time measurement
